Organism: Mus musculus
Source: miRecords validated targets

Validated targets (1):
- Bcl2 (B cell leukemia/lymphoma 2): PMID 21415464

microRNA: mmu-miR-181a-1*
